Organism: Homo sapiens
Source: Gene Ontology annotations
Aspect: cellular component
Evidence codes: IDA direct assay; IEA electronic annotation; ISS sequence or structural similarity

Genes annotated directly (5):
- AQP4 (aquaporin 4): located in, ISS
- HEPACAM (hepatic and glial cell adhesion molecule): located in, IDA PMID:22405205
- ATP1B2 (ATPase Na+/K+ transporting subunit beta 2): located in, ISS (part of Bergmann glial cell; part of cerebellar cortex); IEA
- SLC2A13 (solute carrier family 2 member 13): located in, IEA; ISS (part of astrocyte; part of hippocampal formation) PMID:11500374
- CLCN2 (chloride voltage-gated channel 2): located in, IDA PMID:22405205; IEA

Genes annotated directly: located in, IEA (4):
- GFAP (glial fibrillary acidic protein)
- MLC1 (modulator of VRAC current 1)
- MT3 (metallothionein 3)
- ADCY10 (adenylate cyclase 10)

Further genes annotated to more specific terms (3):
SLC17A8, ADGRG1, EIF2S1

GO term: astrocyte end-foot
Terminal process of astrocyte abutting non-neuronal surfaces in the brain.
Identifier: GO:0097450
Synonyms: astrocyte endfoot
Parent terms: is a astrocyte projection
Child terms with annotated genes: glial limiting end-foot (3)
